Organism: Drosophila melanogaster
Source: Gene Ontology annotations
Aspect: molecular function
Evidence codes: IBA biological aspect of ancestor; IEA electronic annotation; ISS sequence or structural similarity

Genes annotated directly (2):
- CG6321 (uncharacterized protein): enables, ISS
- Kyat (Kynurenine aminotransferase): enables, IEA; IBA

GO term: L-kynurenine:2-oxoglutarate transaminase activity
Catalysis of the reaction: 2-oxoglutarate + L-kynurenine = H2O + kynurenate + L-glutamate. The product 4-(2-aminophenyl)-2,4-dioxobutanoate is converted into kynurenate by a spontaneous reaction. Also acts on 3-hydroxykynurenine to form xanthurenate.
Identifier: GO:0016212
Synonyms: kynurenine-oxoglutarate aminotransferase activity; kynurenine-oxoglutarate transaminase activity
Parent terms: is a transaminase activity
